MAML1 (Homo sapiens): relations recorded in curated interaction databases

MAML1 interacts with AR (IntAct/BioGRID) [PMID 33640491]; ARL10 (BioGRID) [PMID 35844135]; CALM1 (BioGRID) [PMID 33961781]; CALM2 (BioGRID) [PMID 33961781]; CALM3 (BioGRID) [PMID 33961781]; CANX (BioGRID) [PMID 35271311]; CDK8 (BIND/BioGRID/HPRD) [PMID 15546612]; CREBBP (BioGRID) [PMID 12050117]; CTBP1 (BioGRID) [PMID 36688959]; EGLN3 (IntAct/BioGRID) [PMID 26972000]; EP300 (BIND/BioGRID/HPRD) [PMID 12050117, 12391150, 15546612]; ERG (IntAct/BioGRID) [PMID 35140242]; ESR1 (IntAct/BioGRID) [PMID 31527615]; EWSR1 (BioGRID) [PMID 24999758]; FBXO38 (BioGRID) [PMID 30804394]; FEV (IntAct/BioGRID) [PMID 35140242]; FRYL (IntAct) [PMID 23022380]; GJB1 (BioGRID) [PMID 30737405]; HDAC9 (BioGRID) [PMID 20203086]; HIF1A (DIP) [PMID 18427106]; HNF1B (IntAct/BioGRID) [PMID 35140242]; HUWE1 (IntAct/BioGRID) [PMID 26496610]; KDM1A (IntAct) [PMID 23022380]; KLF15 (IntAct/BioGRID) [PMID 35140242]; KLF5 (IntAct/BioGRID) [PMID 35140242].
MAML1 interacts with MAML2 (BioGRID) [PMID 12370315]; MAML3 (BioGRID) [PMID 12370315]; MYC (BioGRID) [PMID 30415952]; NFIA (IntAct/BioGRID) [PMID 35140242]; NFIB (IntAct/BioGRID) [PMID 35140242]; NINL (BioGRID) [PMID 28718761]; NOTCH1 (IntAct/DIP/BioGRID/HPRD) [PMID 11101851, 11390662, 11997524, 12370315, 12644465, 16530044 and 13 more]; NOTCH2 (BioGRID/HPRD) [PMID 11101851]; NOTCH3 (BioGRID/HPRD) [PMID 11101851]; NOTCH4 (BioGRID/HPRD) [PMID 11101851]; NR3C1 (BioGRID) [PMID 31182584]; NUP35 (BioGRID) [PMID 32344865]; PAX7 (IntAct/BioGRID) [PMID 35140242]; PAX8 (IntAct/BioGRID) [PMID 35140242]; PAX9 (IntAct/BioGRID) [PMID 35140242]; PBRM1 (IntAct/BioGRID) [PMID 23022380]; PHF8 (IntAct/BioGRID) [PMID 23022380]; PIAS1 (BioGRID) [PMID 20203086]; RBPJ (IntAct/DIP/BioGRID/HPRD) [PMID 11997524, 12370315, 12644465, 16530044, 17284587, 19907488 and 12 more]; RMND5A (IntAct/BioGRID) [PMID 27173435]; RND3 (BioGRID) [PMID 26108681]; S100A2 (BioGRID) [PMID 33961781]; SLX4 (BioGRID) [PMID 37071664]; SMARCA4 (IntAct/BioGRID) [PMID 23022380]; SMG7 (BioGRID) [PMID 29395067].
MAML1 interacts with SOX2 (IntAct/BioGRID) [PMID 35140242]; SOX6 (IntAct/BioGRID) [PMID 35140242]; SOX7 (IntAct) [PMID 35016035]; SP7 (IntAct/BioGRID) [PMID 35140242]; TARBP2 (BioGRID) [PMID 28174252]; TBR1 (IntAct/BioGRID) [PMID 35140242]; TBXT (IntAct/BioGRID) [PMID 35140242]; TIPARP (BioGRID) [PMID 35439318]; TLE3 (BioGRID) [PMID 37689310]; TLX1 (IntAct/BioGRID) [PMID 35140242]; TLX3 (IntAct/BioGRID) [PMID 35140242]; TNNC2 (BioGRID) [PMID 33961781]; TOP3B (BioGRID) [PMID 35748872]; TP53 (BioGRID) [PMID 17317671]; VIRMA (BioGRID) [PMID 29507755]; XPO1 (BioGRID) [PMID 26673895]; ZMIZ1 (BioGRID) [PMID 26522984].
MAML1 is in a complex with CCNT1 (CORUM) [PMID 15546612]; CDK7 (CORUM) [PMID 15546612]; CDK8 (CORUM) [PMID 15546612]; CDK9 (CORUM) [PMID 15546612]; EP300 (CORUM) [PMID 15546612]; INPP5K (CORUM) [PMID 15546612]; MED1 (CORUM) [PMID 15546612]; NOTCH1 (IntAct/CORUM) [PMID 11390662, 11997524, 14681455, 15546612, 16530044, 19907488 and 1 more]; POLR2A (CORUM) [PMID 15546612]; RBPJ (IntAct/CORUM) [PMID 11390662, 11997524, 14681455, 15546612, 16530044, 19907488 and 1 more]; SUPT16H (CORUM) [PMID 15546612]; SUPT6H (CORUM) [PMID 15546612].